Organism: Homo sapiens
Source: miEAA, miRTarBase mature

microRNAs (119):
- hsa-miR-3646
- hsa-miR-5683
- hsa-miR-520e-3p
- hsa-miR-518a-5p
- hsa-miR-764
- hsa-miR-6757-3p
- hsa-miR-6821-3p
- hsa-miR-3934-5p
- hsa-miR-34a-5p
- hsa-miR-552-3p
- hsa-miR-4282
- hsa-miR-3666
- hsa-miR-4722-3p
- hsa-miR-4775
- hsa-miR-619-5p
- hsa-miR-17-5p
- hsa-miR-185-5p
- hsa-miR-302b-5p
- hsa-miR-4772-5p
- hsa-miR-155-5p
- hsa-miR-5192
- hsa-miR-365b-3p
- hsa-miR-5094
- hsa-miR-3159
- hsa-miR-328-3p
- hsa-miR-4295
- hsa-miR-4534
- hsa-miR-4438
- hsa-miR-130b-3p
- hsa-miR-3160-3p
- hsa-miR-302d-3p
- hsa-miR-4477a
- hsa-miR-145-5p
- hsa-miR-302c-3p
- hsa-miR-150-5p
- hsa-miR-365a-3p
- hsa-miR-8082
- hsa-miR-6869-5p
- hsa-miR-5088-3p
- hsa-miR-623
- hsa-miR-520c-3p
- hsa-miR-6504-3p
- hsa-miR-93-5p
- hsa-miR-130a-3p
- hsa-miR-1224-3p
- hsa-miR-3679-5p
- hsa-miR-888-3p
- hsa-miR-4644
- hsa-miR-6727-3p
- hsa-miR-373-3p
- hsa-miR-6778-3p
- hsa-miR-3134
- hsa-miR-302d-5p
- hsa-miR-378a-5p
- hsa-miR-302a-3p
- hsa-miR-19a-3p
- hsa-miR-186-3p
- hsa-miR-627-3p
- hsa-miR-454-3p
- hsa-miR-106b-5p
- hsa-miR-29a-5p
- hsa-miR-125a-3p
- hsa-miR-6747-3p
- hsa-miR-302e
- hsa-miR-520a-3p
- hsa-miR-526b-3p
- hsa-miR-1261
- hsa-miR-1234-3p
- hsa-miR-301b-3p
- hsa-miR-4755-5p
- hsa-miR-383-5p
- hsa-miR-3180-5p
- hsa-miR-520b-3p
- hsa-miR-519d-3p
- hsa-miR-141-3p
- hsa-miR-19b-3p
- hsa-miR-302b-3p
- hsa-miR-874-5p
- hsa-miR-3660
- hsa-miR-660-3p
- hsa-miR-7107-5p
- hsa-miR-494-3p
- hsa-miR-6829-3p
- hsa-miR-4454
- hsa-miR-505-3p
- hsa-miR-106a-5p
- hsa-miR-4671-3p
- hsa-miR-767-5p
- hsa-miR-5089-5p
- hsa-miR-527
- hsa-miR-1185-5p
- hsa-miR-548at-5p
- hsa-miR-5006-3p
- hsa-miR-4526
- hsa-miR-7151-3p
- hsa-miR-5190
- hsa-miR-520d-3p
- hsa-miR-20a-5p
- hsa-miR-126-5p
- hsa-miR-6791-3p
- hsa-miR-6782-3p
- hsa-miR-4446-5p
- hsa-miR-4306
- hsa-miR-544b
- hsa-miR-301a-3p
- hsa-miR-520g-3p
- hsa-miR-372-3p
- hsa-miR-3677-5p
- hsa-miR-520h
- hsa-miR-5195-3p
- hsa-miR-8075
- hsa-miR-6506-5p
- hsa-miR-200a-3p
- hsa-miR-20b-5p
- hsa-miR-4276
- hsa-miR-1200
- hsa-miR-1-3p
- hsa-miR-6790-3p
- hsa-miR-4324

microRNA set: TMOD3
